Gene set: Microcystic adnexal carcinoma
Species: Homo sapiens
Database: Enrichr library Rare Diseases AutoRIF Gene Lists
Set type: genes associated with a disease
Resource: https://amp.pharm.mssm.edu/geneshot/

Genes (45):
APOD, CD34, CD5, CDKN2A, CDKN2B, CDKN2C, CDX2, CEACAM5, CKAP4, CLDN4, COIL, EGFR, ERBB2, ETV6, GAN, GATA3, IDE, ITCH, KRT15, KRT20, KRT7, KY, LTA, MCC, MKI67,
MYB, NES, NFIB, NGFR, NODAL, NTRK3, PALM, PAX5, PAX8, PCNA, PDPN, PHLDA1, PIP, PLIN2, POLI, RHO, S100A6, TP53, TP63, TTF1
